GO term: protein kinase 5 complex
Species: Sus scrofa
Database: Gene Ontology annotations
Description: A protein complex that has protein serine/threonine kinase activity; in mammals composed of catalytic subunit CDK5 and regulatory subunits CDK5R1 or CDK5R2. Contrary to its gene symbol, CDK5 is not cyclin-dependent.
Identifier: GO:0016533
Parent terms: is a serine/threonine protein kinase complex
Aspect: cellular component
Evidence codes: IEA electronic annotation

Genes annotated directly (2):
- CDK5R1 (cyclin dependent kinase 5 regulatory subunit 1): part of, IEA
- CDK5R2 (cyclin dependent kinase 5 regulatory subunit 2): part of, IEA
